Organism: Danio rerio
Source: Gene Ontology annotations
Aspect: biological process
Evidence codes: IBA biological aspect of ancestor; IEA electronic annotation

Genes annotated directly (1):
- carnmt1: involved in, IBA; IEA

GO term: carnosine metabolic process
The chemical reactions and pathways involving the dipeptide beta-alanyl-L-histidine (carnosine).
Identifier: GO:0035498
Synonyms: carnosine metabolism
Parent terms: is a amino acid metabolic process; is a carboxylic acid metabolic process
